Organism: Saccharomyces cerevisiae
Source: YeastEnrichr library WikiPathways 2018
Set type: genes taking part in a curated pathway

Genes (36):
- RPN5 (proteasome regulatory particle lid subunit RPN5)
- NAS6 (Nas6p)
- NAS2 (Nas2p)
- RPT6 (proteasome regulatory particle base subunit RPT6)
- RPN12 (proteasome regulatory particle lid subunit RPN12)
- RPN2 (proteasome regulatory particle base subunit RPN2)
- UBC5 (E2 ubiquitin-conjugating protein UBC5)
- PRE1 (proteasome core particle subunit beta 4)
- PRE6 (proteasome core particle subunit alpha 4)
- UBC4 (E2 ubiquitin-conjugating protein UBC4)
- PRE3 (proteasome core particle subunit beta 1)
- PRE2 (proteasome core particle subunit beta 5)
- UBA1 (E1 ubiquitin-activating protein UBA1)
- PRE5 (proteasome core particle subunit alpha 6)
- RPN6 (proteasome regulatory particle lid subunit RPN6)
- HTA2 (histone H2A)
- RPT5 (proteasome regulatory particle base subunit RPT5)
- PRE9 (proteasome core particle subunit alpha 3)
- RPT2 (proteasome regulatory particle base subunit RPT2)
- PUP2 (proteasome core particle subunit alpha 5)
- RPT3 (proteasome regulatory particle base subunit RPT3)
- RPN8 (proteasome regulatory particle lid subunit RPN8)
- RPN1 (proteasome regulatory particle base subunit RPN1)
- HTZ1 (histone H2AZ)
- RPN9 (proteasome regulatory particle lid subunit RPN9)
- PRE8 (proteasome core particle subunit alpha 2)
- UBI4 (ubiquitin)
- PRE4 (proteasome core particle subunit beta 7)
- PUP1 (proteasome core particle subunit beta 2)
- RPT4 (proteasome regulatory particle base subunit RPT4)
- RPN3 (proteasome regulatory particle lid subunit RPN3)
- RPN10 (proteasome regulatory particle base subunit RPN10)
- RPT1 (proteasome regulatory particle base subunit RPT1)
- PRE10 (proteasome core particle subunit alpha 7)
- PRE7 (proteasome core particle subunit beta 6)
- SCL1 (proteasome core particle subunit alpha 1)

Gene list: Proteasome Degradation WP158
